HT
Homo sapiens, Harmonizome dataset COSMIC Cell Line Gene CNV Profiles

disease: diffuse mixed lymphoma; B lymphoblast (Cell Line Ontology, CLO_0004265)

Set type: cell line
Association: gene-cell line associations by copy number variation of gene across cell lines
Measurement: copy number variation by microarray

High copy number (10):
TSLIG3A, CAPN13, SNORA70B, XPO1, AHSA2P, USP34, RASGRP3, LTBP1, LCLAT1, CWH43

Low copy number (2):
RPA4, DIAPH2
